nucleobase transport
Candida tropicalis MYA-3404, Gene Ontology annotations

The directed movement of a nucleobase, any nitrogenous base that is a constituent of a nucleoside, nucleotide, or nucleic acid, into, out of or within a cell, or between cells, by means of some agent such as a transporter or pore.

Identifier: GO:0015851
Synonyms: nucleobase transmembrane transport
Parent terms: is a nitrogen compound transport
Child terms with annotated genes: purine nucleobase transport (1); pyrimidine nucleobase transport (1)
Aspect: biological process
Evidence codes: IEA electronic annotation

Genes annotated directly: acts upstream of or within, IEA (7):
FCY24, FCY2, FCY21, CTRG_02616, DAL4, FCY23, CTRG_02643
